Organism: Rattus norvegicus
Source: Gene Ontology annotations
Aspect: molecular function
Evidence codes: IBA biological aspect of ancestor; IEA electronic annotation; ISO sequence orthology

Genes annotated directly (1):
- Ate1 (arginyltransferase 1): enables, IEA; IBA; ISO

GO term: arginyl-tRNA--protein transferase activity
Catalysis of the reaction: an N-terminal L-alpha-aminoacyl-[protein] + L-arginyl-tRNA(Arg) = H+ + N-terminal L-arginyl-L-amino acid-[protein] + tRNA(Arg).
Identifier: GO:0004057
Synonyms: arginyl-tRNA protein transferase activity
Parent terms: is a aminoacyltransferase activity; is a catalytic activity, acting on a protein; is a catalytic activity, acting on a tRNA
